MP_ABNORMAL_MONONUCLEAR_CELL_MORPHOLOGY
Mus musculus, MSigDB 2026.2.Mm, Mammalian Phenotype Ontology

any structural anomaly of a leukocyte with a single non-segmented nucleus in the mature form

Exact source: MP:0008247

Members (1866):
Apex2, Tnfrsf17, Arhgdib, Tbk1, Slc12a2, Marchf1, Cx3cl1, Chi3l1, Rras2, Hcrt, Eef1a2, Prkag1, Ldlr, Zfp771, Ercc2, Tmem121b, Lcmt1, Stat5a, Gadd45a, Card14, Chrnb2, Tsc22d3, Vegfa, Rras, Foxq1,
Ckb, Adipor1, Gab3, Il21, Esr1, Col2a1, Susd4, Calcrl, Msi2, Jdp2, Gimap6, Tmprss6, Tnfrsf25, Tnf, Dyrk2, Tmem256, Idh2, Apbb1ip, Mmp11, Agk, C1ql3, Ccr9, Timd6, Apoe, Man2a1,
Ercc6, Olah, Stat4, Traf3ip3, Cldn18, Cab39, Ubd, Abcc2, Lhcgr, Gda, Zfp35, Birc2, Gimap3, Cyp27b1, Pttg1, Gfi1, Mgrn1, Trim31, Arid3a, Arhgef6, Dlk1, Nwd1, Tspo, Lamp1, Krtap8-1,
Slc29a3, Bahd1, Yod1, C1qtnf7, Smarcal1, Trim9, Mir34a, Stau2, Cish, Dgka, Brpf1, Dusp5, Rnf128, Btnl1, Srpx, Zrsr2, Nlrp6, C8a, Usp18, Mdga2, Rgs10, Zfp335, Ifne, Tmub2, Lmod3,
Rassf2, Mapk14, Klf15, Gcnt2, Kat6a, Chordc1, Npy2r, Ifngr1, Bean1, Zfp207, Tpm4, Ywhaz, Asb2, Stk4, Bmf, Tgfa, Nup35, Nqo2, Scarf1, Lilrb4a, Traj33, Dyrk1b, Smad7, Spink6, Babam1,
Btnl2, Zbtb46, Dcaf5, Runx3, Txnl1, Twsg1, Slx4, Mcl1, B2m, 2810408A11Rik, C3ar1, Cd40, Rag1, Atp7b, Crlf2, Ccl2, Relb, Hcls1, Cabp1, Fgfr4, Sorbs1, Fads1, Aim2, Rragc, Bscl2,
Tmem248, Bloc1s4, Cux1, Hoxc4, Chd8, Pthlh, Ptpn22, Nrxn1, Psmb9, Ggt1, Ngfr, Ctbs, Cd47, Il23r, Pgr, Iglc1, Nfe2l2, Jak1, Dido1, Dapp1, Aspscr1, Diaph1, Chsy1, Ppic, Dennd5b,
Retreg2, Ldb3, Runx2, Hycc1, Rnf216, Epg5, Acp2, Ttc28, Pdzd8, Rxfp2, Glmp, Cpm, Dnajc15, Fstl1, Mboat7, Shcbp1, Ankrd46, Bcl6b, Mrc1, Upf3b, Clec1b, Col3a1, Ms4a7, Def6, Tank,
Satb1, P2rx5, Itgb6, Ebi3, Atl2, 1600014C10Rik, Cfap119, Cyp1a1, Relt, Plpp6, Ydjc, Gsdma3, Gimap5, Sh3tc1, Dock10, Clcn7, Elapor1, Atp6v0d1, Fes, Itga4, Hivep2, Ang, Mgat5b, Sp3, Dele1,
Ctsm, Fgd3, Msh2, Nos1, Lif, Mre11a, C1qtnf6, Bbc3, Slc28a3, Akap9, Ablim3, Pmepa1, Glra2, Impg2, Pla2g15, Stat6, Bcl10, Btk, Il6st, B4galt1, Reg3g, Nfatc2ip, Dsg3, Nkg7, Sparc,
Tm4sf19, Trpv5, Gmds, Dntt, Atp1a3, Adgrf5, Ercc6l2, Il17rb, Gt(ROSA)26Sor, Mras, Bdp1, Arhgap15, Rhobtb1, Clock, Hhex, Nipsnap3a, Adora2a, Cd247, Mamld1, Trap1, Tmub1, Chia1, Csf3, Nfkb2, Fam120c,
Efhd2, Il33, Fyb1, Tlr2, Hjv, Usp12, Pnma8b, Gabarapl2, Hdac4, Snap25, Iapp, Lamp3, Cldn3, Phf8, Ruvbl2, Cd209a, Ndufs4, Lmna, Mdc1, Adar, Mslnl, Rhbdd3, Serpinb9, Ctsa, Xpnpep1,
Snrnp40, Pcgf2, Akap13, Tcim, Uhrf2, Rnase2a, Csf2, Bbs5, Tnfrsf11a, Senp1, Lgr5, Plekhm1, Sox4, Cd207, Il2rg, Tap1, Ldlrad4, Daam2, Pknox1, Cdkn1b, Prox1, Postn, Plp1, Prmt3, Ptger1,
Rassf5, Lag3, Tlx1, Thop1, Plekho2, Lect2, Themis, Ttll11, Ciz1, Csf1r, Rap1gds1, Cadm1, Mgl2, Atad2b, Ecsit, Zfp474, Elf4, Fzd9, Rc3h1, Capza1, Usp32, Rasa3, Gba1, Cd274, Spns2,
Gnai2, Gpatch4, Dmtf1, Klk10, Tst, Gpatch2, Sema4d, Ppard, Kdm4c, Cgrrf1, Notch2, Ndfip1, Prss50, Cers6, Vdr, Mr1, Ptger2, Prkdc, Atf2, Smc5, Traf1, C1ql4, Fam3a, Ighd, Lrp5,
Cnot3, Hpse, Hcfc2, Cycs, Rev1, Prf1, Pik3cg, Ly75, Pik3ap1, Abcb4, Wdr41, Aicda, Lsp1, Nckap1l, Fubp1, Traf2, Pms2, Cd27, Zranb1, Npm1, Phb1, Crbn, B3galt2, Rfx5, Nhej1,
Cbx2, Irs1, Slc7a7, Bclaf1, Madcam1, Tmem100, Sdc4, Cxcl10, Plcg2, Il15ra, Clpp, Trib1, Ltn1, Chst1, Lpxn, Acbd5, Gm26330, Jak2, Ccdc88b, Fam110b, Serpini2, Tnfrsf10b, Traj18, Trim30a, Ppp3cb,
Rac2, Bmal1, Cdh17, Ly6l, Dpp4, Hsd17b11, Tcaim, Ccl5, Dock11, Zc3h12d, Xpa, Cmklr1, Il34, Gpr174, Ttc7, Cd79a, Bcl6, Ptpn2, Entpd1, Ackr4, Mtus1, Iqce, Inpp5d, Srpk3, Elmod1,
Sox8, Epdr1, Spen, Mapk8, Hells, Mexis, Fyn, Gper1, Mmp19, Arid4a, Rho, Tespa1, Cebpa, Il20ra, Spink14, Casp8, Arl4d, Nr3c1, Fdx2, Cd3d, E2f1, Foxp2, Notch3, Hfe, Cd40lg,
Sbf1, Fam234b, Epas1, Cxcl13, Nup210, Polg, Pkn1, Abl1, Il36g, Batf, Cblif, Slc4a2, Paxx, Cd200, Adrb3, Tspan33, Arsa, Parp14, Rasgrp3, Xrcc6, Ppt1, Klf13, S1pr2, Mc4r, Setd5,
Mapk3, Id3, Mir125a, Hexb, Sh2b2, Clec4g, Ighg1, Gcnt1, Thra, Clptm1, Sirt7, Clec4a2, Clec4e, Farp2, Cxcl12, Trbv14, Lrrc3, Snx10, Hbs1l, Avp, Tgm2, Tmem268, Phc1, Pgap4, B4galt3,
Tspan9, Selplg, Ccdc171, Rnf168, Smpdl3b, Sqstm1, Lck, Dck, Itgae, Iqgap1, Limd1, Chst3, Sirt6, Sostdc1, Was, Il10ra, Irgc, Mepe, Fas, Sec63, Lox, Marchf9, Stx7, Duox2, Hmox1,
Mgat2, Suco, Polb, Vps13a, Trib2, Tapbp, Lrba, Poll, Atm, Pcsk1, Clp1, Irag1, Adipoq, Nfkbia, Rap1gap, Btrc, Spp1, Ank, Pcsk9, Mapk9, Chrna7, Ly6a, Atp2b1, Ncoa3, Bhlhe40,
Kras, Otud7b, Tnfrsf21, Psme3, Mxi1, Ncaph2, Cd7, Hck, Neu1, Ccr6, Ank1, Traf6, Wac, Aplf, Gadd45g, Hivep3, Mettl6, Ung, Cox14, H2-DMa, Lgals9, Lig4, Dclre1c, AA467197, Lrrc8a,
Acsl3, Zfpm1, Pfkfb2, Adipor2, Ncor1, Mfsd2b, Hnrnpll, Lyz2, Socs1, Pkhd1l1, Cacna2d1, Abhd12, Havcr1, B4galnt3, Cntf, Clcnkb, Itgb7, Lgr6, Ric8b, Tnfsf10, Hsd17b4, Mllt10, Cobl, Kl, Ccl7,
Sctr, Il17f, Suz12, Notch1, Phf20, Atp6v1h, Stra6l, Marchf6, Uaca, Il7r, Pip4k2c, Adgrg3, Cds2, St8sia1, Cd28, Pik3r1, Nos2, Timmdc1, Irf4, Rgs9, Adam8, Rgs1, Ube3c, Fam72a, Nras,
Ptch2, Emsy, Siglecg, Mdm2, C1qtnf4, Scyl1, Rps9, Gjc2, Cbfa2t3, Amt, Rnase6, Ube2b, Itgam, Morrbid, Tnk2, Idua, Col4a3, Trbv13-2, Pik3cd, Ccr7, Siglec1, Sharpin, Pole4, Polq, Nkx2-3,
Prph2, Sgpl1, Ctla4, Saxo1, Nfkbid, Il10, Sirt1, Tdrd3, Nxnl1, Bag3, Atp13a5, Rgs4, Apc, Plag1, Ugcg, Ap1g1, Rif1, Ibsp, Tcf4, Zswim1, Tmc8, Gulo, Pik3r6, Rgs5, Lrrk2,
Asxl1, Smoc1, Stim1, Wdr1, Gpc3, Dusp10, Man2b1, Sphk2, Cartpt, Crabp1, Churc1, Cd3g, Prss27, Vpreb1a, Slc6a6, St6gal1, Pank3, Spib, Arrdc4, Vcam1, Dusp4, Slc19a1, Rnf10, Sesn1, Tnfsf12,
Tsc22d2, Hmgb1, Bmp7, Pepd, Inpp4b, Dpp3, Fam3d, Cxcl9, Tspan2, Etv6, Xbp1, Cd37, Fshr, Hmbox1, Dgkz, Rnf169, Zfp616, Prkch, Spi1, Ier3, Tardbp, N4bp1, Eomes, Zfp260, Lyn,
Cd5, Nedd4, Tnfsf15, Cpap, Secisbp2, Dnajc3, Sit1, Esrra, Ptcra, Cnot4, Oscar, Zeb1, Trp53bp1, Myb, Avpr1a, Bbln, Mapt, Ikbkg, Il4, Il1r2, Map3k14, Pnp, Sfn, Cd70, Ada,
Siglech, Slc6a8, Cd38, Ptgdr, Cd82, Tnfsf11, Synj1, Itch, Sirpa, Il2rb, Pth, Sik3, Clic5, Ltbr, Cd81, C3, Dnajc11, Ffar2, Csf3r, Tnfsf13, Tmem150b, Birc3, Sugct, Il27, Pdlim7,
Ager, Aff1, Ccl19, Nfe2, Abcd2, Pla2g10, Mysm1, Npas2, Zfyve16, Gsx1, Fam161a, Cxcl16, Prdm1, Cftr, Gnrh1, Amotl2, Lrrk1, Rxra, Setx, Ocstamp, S1pr5, Ncr1, Ripk1, Pdgfra, Ms4a1,
Gp6, Bax, Pbx4, Adgre1, Atp5mk, Spata31f3, Rabl3, Psma8, Cd22, Pou2af3, Rnf149, Atp11c, Akr1a1, Lmo2, Mir146, Galr2, Sh2d1a, Fbn1, Rinl, Rspo1, Foxo3, Cd209d, Tbkbp1, Mmrn1, Hspa12a,
Pip4p1, H2-Aa, Slc6a4, Cnn2, Tmem64, Icosl, Nlk, Hcn2, Siglec15, St14, Ptgs2, Prkcq, Ccr5, Trem1, Stat3, Psmb10, Usp54, Sms, Nek8, Arpc1b, Setd3, Htr3a, Ccnd3, Zfp469, Il21r,
Wbp1l, Psap, Ighg2c, Gpr68, Klhl14, Manba, Ryk, Glb1l2, Igkc, Ptpn9, Zdhhc13, Pbx1, Fbxw8, Cxcl14, C4b, Plau, Myoz1, Ikzf1, Pank2, Arhgap45, Fbxl19, Itk, Tslp, Sfrp4, Fbxw26,
Mir210, Prkab1, Pitx3, Hax1, Fli1, Dicer1, Mcm4, Cd6, Exo1, Cd69, Npr3, Irf1, Skic8, Skint1, Ecrg4, Mapkapk2, Cdc42, Nipal3, Wnt1, Il18, Gata3, Malt1, Pou2af1, Sh3bp2, H2-K1,
Pdk4, Tfap4, Cd59a, Dock8, Fosl2, Tac4, Hspg2, Ifitm1, Ets1, Impdh2, Phyh, Ciita, Pax5, Aldh2, Lcn2, Mta1, 2310022B05Rik, Abcc5, Ifih1, Hr, Fgf23, Il5ra, Hcar1, Gfi1b, Tusc2,
Zfp420, Cd24a, Esr2, Il27ra, Sphk1, Kcna5, Itgal, Pclaf, Rhoh, Alg1, Wwox, Sart1, Galnt18, Bcs1l, Samd3, Spata2, Tox, Stat2, Car9, Nlrc3, Sting1, Irf2, Acoxl, Atp2a2, Fndc3a,
Foxp3, Col10a1, Crtam, Trgc1, Dok7, Flt3l, Ncf2, Cops7a, Ccl25, Cd83, Primpol, Lrrtm1, Fut4, Prss54, Rarres2, Socs4, Nfatc2, E2f2, Scg5, Dtnbp1, Slc48a1, B3gnt5, Nwd2, Ctse, Rarres1,
Pycr2, Ccdc92, Bmi1, Fgl2, Tpp2, Rgs3, Atg4b, Tacc3, Ppm1m, Txlna, Havcr2, Thbs4, Pycard, Nfkbiz, Wrn, Il9r, Timd4, Itgb2, Tnfrsf11b, Trex1, Pole3, Ppia, Gnmt, Hoxa5, Ppp2r5c,
Rel, Cacnb4, Ackr3, Ifng, Psmb11, 1700016L21Rik, Slc25a17, Vstm2l, Sytl1, C5ar1, Plce1, Slc33a1, Ins2, Duoxa2, Cxcl1, Ptpn6, Pdcd1lg2, Card11, Npc1, Ogg1, Fcgr2b, Nfatc1, Ccl21a, Pdpr, Msmp,
Tent5a, Itgad, Il17b, Slc35c1, Cps1, Nfkbie, Rpl22, Pla2g6, Chd9, Gatad2b, Itln1, Synpo2, Gk5, C2cd3, Cav1, Kdm8, Fbxl3, Col17a1, Afdn, Cd48, Xrcc5, Btnl6, Cd72, Macroh2a1, Clspn,
Brd2, Slc1a5, Mospd2, Gnptab, Nedd9, Nlrp1a, Cd86, Gimap1, Mecom, Ccr3, Cemip, Tbrg1, Mpzl2, Kdelr1, Rnf8, Pigr, Rpa1, Jak3, Tmc6, Rhof, Lpin3, Tnfaip8l2, Myd88, Mir592, Krt1,
Irf8, Immp2l, Katnal2, Mir181d, Usp22, Tg, Lcp2, Zbtb7b, Trappc9, Ikbkb, Pi4ka, Tmem60, Nbn, Cebpe, Nfkbib, Prss57, Galc, Nub1, Tcf12, Fgfr3, Btbd3, Sox21, Mtch2, Lancl2, Cmtm4,
Ccr2, Hnrnpd, Cyld, Tmem126a, Dip2c, Adm, Scmh1, Npy1r, Coro1a, Prkcd, Slc15a3, Lyst, Polm, Selenow, Qpctl, Klrk1, Bnc1, Arhgef4, Eif1ad, Ociad1, Ano5, Ccnb2, Krt34, Lef1, Stat1,
Fam221a, Pgm3, Pax1, Tshr, Dok3, Ftx, Cdh10, Drd2, Grap, Ccr10, Mir150, Zbtb7a, Pik3c2a, Btf3, Mpo, Dkk2, Mertk, Lifr, Cd1d1, Smad3, Pld4, Cdkn1a, Ppp2r2b, Chd2, Uhrf1,
Casp3, Adm2, Pcna, Dnmt3b, Ccl27a, Slfn2, Tmem178, Col4a5, Rev3l, Ercc1, Rnd3, Slc9a6, Lrfn2, Arsg, Mmp9, Ep300, Carmil2, E2f4, Ern1, Il6, Cog6, Trim56, Pgf, Unc13d, Il23a,
Serpinb2, Vps35, Cytip, Col7a1, Ube2j2, Itpkb, Agbl4, Il13ra1, Trp53, Mki67, Spic, Rsph9, Sh3yl1, Mpp1, Pou2f2, Traf3ip2, Asah1, Cd79b, Gdf5, Hprt1, Ifngr2, Iqcm, Nfkb1, Vps13b, Ric1,
Gnb1l, Gpr15, Grk6, Cdkn2b, Cacybp, Kiss1r, Ar, St6galnac2, Zbtb1, Trdmt1, Cd5l, Ing1, Sppl2a, Smc3, Tm7sf2, Golga7b, Pgap3, Timp2, Tnfrsf13c, Gpr15lg, Il1r1, Bckdha, Xcl1, Acta2, Mmgt2,
Nfic, Chrna5, Shld1, Slc25a46, Gm5544, Ebf1, Itgb3, Urah, Gpr55, Commd9, Mettl5, Rbm7, Pi16, Ahnak, Morc3, Vps33a, Muc2, Steap4, Slc20a2, Dkc1, Flt3, Phf20l1, Mir338, Tnip1, Nudcd3,
Mbd2, Lacc1, Lat, Tox2, Usp17lc, Hoxb8, Mir155, Nsg1, Tnfrsf9, Igha, 3425401B19Rik, Nr1d1, Smcr8, Tcf7, Bcl11a, Snai2, Zfp106, Sema4a, Galr1, Echs1, Riox2, Il13, Hmox2, Clip2, Fibcd1,
Tap2, Zbtb16, Skint2, Nsun5, Ppbp, Prkce, Csf2ra, Csf1, Kif15, Epm2a, Adap1, Bcl3, Ace, Vav2, Abcc9, Myc, Cbx5, Serf1, Eps15, Slc13a3, Elmo1, Dcaf15, Lama2, Kmt2e, Sun2,
Mtss1, Samsn1, Sox13, Tppp3, Arb2a, Itga6, Wipf1, Hgsnat, Yipf6, Zc3h8, Xylt1, Prelp, Atn1, Btg1, Stk26, Nrde2, Niban3, Il1rn, Clta, Pstpip2, Gab2, Cd44, Mpg, Ptprc, Vav1,
Clec2d, Ebag9, Ahr, Gulp1, Qprt, Mbd5, Nr4a1, Camk4, Arhgef1, Lmbr1l, Itfg2, Bad, Klhdc2, Sgms2, Atp6v0d2, Map4k5, Ccdc86, Fen1, Sumf1, Elk4, Ctsd, Pla2g2d, Kitl, Fcmr, Tyrobp,
Agtrap, Ido1, Fnip1, Lgals2, Nos3, Lgals3, Maea, Ifi44, Gm5148, Pla1a, Zfp574, Asap1, Prdx1, Cxcr2, Klrc1, Abcd1, Dock2, Mfsd8, Dll1, Arhgdia, Pstpip1, Ppt2, Clptm1l, Col1a2, Tmem127,
Kmt2a, Tnfsf14, Glb1, Ncor2, Mybl1, Cyrib, Ppp5c, P2rx7, Rag2, Mfng, Asl, Dmp1, Foxn2, Spred1, Ddit3, Dtx1, Slc11a1, Nod2, Cd209b, Rad50, Zfp467, Irf5, Gm36723, Camsap3, Litaf,
Rab19, Sgsm1, Mmp2, Thbs1, Galnt3, Tnfrsf1a, Mpz, Ltb, Galnt1, Bpi, F3, H2-Oa, H2ax, Naglu, Grn, Bsg, Son, Pawr, Hmgn5, Btbd1, Vsig4, G6pc2, Zap70, Dcaf12, Il15,
Scarb2, Bcl2l1, Rexo2, Taf15, Prkcz, Hrh1, Ftl1, Pcdh7, Rigi, Tnfrsf8, Il5, Fam210a, Dkk3, Cp, Snca, Ccr1, Rft1, Arhgef16, Rnase11, Amdhd1, Zdhhc2, Rnf213, Tgfbi, Cstb, Foxo6,
Prl7d1, Kctd9, Tdp2, Cdkn2a, 5730403I07Rik, Zfp595, Tbx21, Gpsm3, Lbr, Cdk6, Slco4c1, Tbata, Mir142, Trem2, Sbno2, Mir148a, Unc93b1, Runx1, Gpr18, Smpd1, App, 9430015G10Rik, Ifitm5, Mkrn2, Gpr183,
Sftpd, Il2ra, Pts, Stx11, Tti2, Cx3cr1, Fgl1, Aire, Sema5b, Il25, Zc3h12a, Crebbp, Mtor, Atg16l2, Soat1, Klhl6, Rwdd1, Ppm1d, Gpr89, Fbxo7, Hhat, Lyg1, B3gnt6, Cd19, Sfrp1,
Ddx52, Fndc9, Adam28, Spag11a, Lepr, Nexmif, Dcstamp, Lta, Atf4, Sh2d3c, Rorc, Myct1, Obox7, Jchain, Klhl29, Ticam1, Il2, Taok1, Hrg, Nxn, Fam76b, Htra2, Fus, Clec4n, Man2b2,
Sla, Dph6, Dennd1b, Tnfrsf13b, Bach2, Raf1, Crip3, Pag1, Cyren, Slc39a3, Cdhr3, Hspa9, S1pr1, Fcamr, Stat5b, Arhgap17, St3gal2, Vtcn1, Copa, Ly86, Id2, Syk, Cbfb, Arid5b, Prkcb,
Il17a, Bcl2, Blnk, Rasal3, Zfp683, Gata1, Grp, Rtp3, Susd6, Foxn4, Cluh, Zfp36, Epx, Ptger4, H2-Q10, Sun1, Lyl1, Dlgap2, Ndst3, Mmp20, Il1rl2, Shisa6, Lair1, Wnt4, Gpr101,
H2-M3, Hddc2, Cpxm1, Parvb, Nup98, Hcst, Sh2b3, Ptpn13, Cd8a, Patz1, Timd2, C9orf72, Mfsd1, Sash3, Mllt6, Tnfaip3, Il4ra, Lipa, Sell, Tle4, Cxcr4, Ptprj, Gapt, Kcnk13, Tarm1,
St3gal4, Il18bp, Rgs13, Klhdc7b, Mcph1, Prr7, Npc2, Fcrl2, Ptn, Tom1l2, Lat2, Foxn1, Dusp14, Rsad2, Rasgrp1, Abcg8, Klk8, Tcirg1, Pmaip1, Ppp1r18, Icam1, Kit, Npffr2, Traf3, Crx,
Micu1, Pdia6, Nrbp1, Comt, Ctsl, Nlrc5, Ankfy1, Icos, Ccbe1, Il17ra, Eps8l2, Slc4a4, Abcg1, Ctsk, Igf2, Rnaseh2a, Cyp19a1, Mfap2, Fbxw16, Rab13, Parl, Trim39, Msx2, Tyk2, Wbp1,
Fabp1, Cbl, Pfdn1, Adcyap1, Eftud2, Tlr8, Ewsr1, Kcne1, Cnpy2, Il20rb, Stk17b, Aldh1l2, Bhlhe41, Mdk, Pirb, Htt, Spta1, Bank1, Irak3, Skp2, Dnm2, Xdh, Zfand2b, Cttnbp2, Ikzf5,
Magt1, Jag2, Elf1, Ssbp2, Mmd, Trpm2, Fhip1b, Ankrd11, Ptpn11, Cebpb, Wrnip1, Plat, Cd3e, Tnfrsf1b, Usp21, Fasl, Lnx1, Zfp318, Zc3h12c, Thrb, Rb1, Cdkn2c, Rela, Cfhr1, Mlf1,
Mefv, Tifab, Ppp4c, Entpd5, Fblim1, Gmps, Tcf3, Abce1, Arid5a, Pdgfc, Plcd1, Gsn, Ighm, Carm1, Maml1, Mzb1, Ifnar1, Adrb2, Clec4d, Cd4, Cdc7, Ptpre, Snd1, Ajuba, Cimap2,
Erg, Bcl11b, Ccn3, Mavs, Miga2, Prdm11, Mdm4, Lgmn, Ltbp4, Cd177, Abcb1a, Braf, Batf3, Cd84, Tor3a, Dbr1, Tet2, Bst1, Nfil3, Gon4l, Sod1, Igll1, Myo1g, B4galnt2, Swap70,
Fbxo36, Cd36, Trf, Id1, Mark2, Asb7, Lep, Grap2, Pfas, Rab33b, Cxcr5, Hnrnph1, Nmt1, Rin3, Slc37a4, Stk10, Serpina3g, Pou1f1, Gpr83, Ifnar2, Usp42, Mitf, Nlrp3, Entpd7, Amelx,
Adrm1, Ercc8, Pex7, Ms4a8a, Rftn1, Picalm, Cbs, Gjd4, Ly9, Ikzf3, Cr2, Tlr7, Tob2, Tgfb1, Hoxc13, Ccr4, Ifnb1, Tnfsf13b, Bcl2l11, Fos, Mir122, Colgalt2, Git2, Chd7, Anpep,
Foxp1, Sla2, Cd68, Gadd45b, Mtnr1a, Dbn1, Cd74, Gabpa, Klrb1, Il11ra1, Tagln2, Pdcd1, Ptdss1, Gns, Parp1, Herc1, Il17c, Abcg5, Agtpbp1, Msn, Egr1, Il7, Got1, Map4k3, Tlr4,
H2-Ab1, Cd8b1, Slco1a5, Vcp, Txnip, Kif5c, Fzd1, Zscan10, Epsti1, Golga2, Prps1, Ltbp3, Ptprb, Gsdmc, Nrip1, Plcl2
